Organism: Macaca mulatta
Source: Gene Ontology annotations
Aspect: biological process
Evidence codes: IEA electronic annotation

Genes annotated directly (2):
- BMP4 (bone morphogenetic protein 4): involved in, IEA
- SIX2 (SIX homeobox 2): involved in, IEA

Further genes annotated to more specific terms (14):
NOG, AGT, SIX1, SMO, SOX9, LGR4, GDNF, HOXB7, SIX4, VEGFA, GREM1, OMA1, SOX8, LHX1

GO term: regulation of branching involved in ureteric bud morphogenesis
Any process that modulates the rate, frequency or extent of branching involved in ureteric bud morphogenesis, the process in which the branching structure of the ureteric bud is generated and organized. The ureteric bud is an epithelial tube that grows out from the metanephric duct. The bud elongates and branches to give rise to the ureter and kidney collecting tubules.
Identifier: GO:0090189
Parent terms: is a regulation of morphogenesis of a branching structure; is a regulation of kidney development; is a regulation of morphogenesis of an epithelium; is a regulation of animal organ morphogenesis
Regulates: regulates branching involved in ureteric bud morphogenesis
Child terms with annotated genes: positive regulation of branching involved in ureteric bud morphogenesis (13); negative regulation of branching involved in ureteric bud morphogenesis (2)
